Organism: Mus musculus
Source: Mouse Genome Informatics, Mammalian Phenotype annotations of single-gene genotypes

Genes whose perturbation gives this phenotype (1):
- Tes (testin LIM domain protein): Tes<tm1Cro>/Tes<tm1Cro> PMID:16033868; Tes<tm1Cro>/Tes<+> PMID:16033868

Phenotype: abnormal forestomach-glandular stomach junction morphology
any structural anomaly of the distinct low fold of tissue that separates the non-glandular area of the stomach (forestomach) from the glandular stomach; the limiting ridge extends circumferentially from the large curvature of the stomach to the small curvature, just below the esophagus; at the esophagus, the course of the limiting ridge bends into a U-shape and almost surrounds the esophageal opening
Identifier: MP:0013575
Synonyms: abnormal forestomach - glandular stomach squamocolumnar junction morphology; abnormal limiting ridge of stomach morphology; abnormal margo plicatus morphology; abnormal squamo-columnar junction between forestomach and glandular stomach morphology; abnormal squamocolumnar junction with the glandular stomach morphology
Parent terms: is a abnormal stomach morphology
